iModulon: HexR iModulon
Species: Pseudomonas putida KT2440
Database: iModulonDB, dataset precise321
Regulator: HexR
Function: Sugar catabolism
Category: Carbon
Overlap with the known regulon: precision 100%, recall 100%
Method: independent component analysis of an RNA expression compendium
Expression variance explained: 0.64%

Member genes:
- gapA (PP_1009): glyceraldehyde-3-phosphate dehydrogenase [Carbohydrate transport and metabolism]
- edd (PP_1010): phosphogluconate dehydratase [Amino acid transport and metabolism]
- glk (PP_1011): glucokinase [Coenzyme transport and metabolism]
- gltR-II (PP_1012): DNA-binding response regulator [Transcription]
- PP_1013: Sensor histidine kinase [Signal transduction mechanisms]
- hexR (PP_1021): DNA-binding transcriptional regulator [Transcription]
- zwfA (PP_1022): glucose 6-phosphate-1-dehydrogenase [Carbohydrate transport and metabolism]
- pgl (PP_1023): 6-phosphogluconolactonase [Carbohydrate transport and metabolism]
- eda (PP_1024): KHG/KDPG aldolase [Carbohydrate transport and metabolism]
